# Reduced acetylglucosamine-6-sulfatase activity in cultured fibroblasts

Organism: Homo sapiens
Source: Human Phenotype Ontology gene annotations

Concentration or activity of N-acetylglucosamine-6-sulfatase (EC 3.1.6.14) as measured in cultured fibroblasts is below the limits of normal. N-acetylglucosamine-6-sulfatase hydrolyzes heparan sulfate and keratan sulfate.

Genes with this phenotype in their diseases (1):
- GNS (glucosamine (N-acetyl)-6-sulfatase): mucopolysaccharidosis type 3D (OMIM:252940)

Identifier: HP:4000198
Synonyms: Reduced acetylglucosamine-6-sulfate sulfatase activity in cultured fibroblasts
Parent terms: is a Abnormal enzyme activity in cultured fibroblasts
